Set: sars
Species: Homo sapiens
Database: Enrichr library Enrichr Users Contributed Lists 2020
Set type: gene lists contributed by users
Resource: https://maayanlab.cloud/Enrichr

Down-regulated or lower (221):
RALBP1, MAN1A2, NDUFC2, EXOC5, XPNPEP3, PSIP1, ALKBH7, CAPNS2, GOT1, CEP63, PDK3, CRYBG3, SH3BGRL2, TRAK1, NMNAT3, GALNT4, NOXO1, CHID1, PLLP, FGFR2, DPY19L4, NEK2, SUPT16H, SLC2A13, BANF1,
RDH10, AKR7L, STYX, ADH5, GCHFR, RPL23A, AZGP1, FAABTP, GGCX, ACSM3, ZFYVE9, GOLIM4, FMC1, GPX2, PPA2, NTS, SLCO4C1, ALDH5A1, PIGK, SULT1E1, CCDC25, BACE2, COMMD7, SHMT1, POLD3,
ATP11B, ANK3, CD44, ACO1, ACAT2, CCNG1, CTH, UGT2B10, TAF9B, SDHD, CANX, USP13, PDE11A, FXYD2, PPARGC1A, NUP43, HLTF, TMPO, VPS41, RPL22, SMARCD2, APPL1, ANG, TRAK2, CCDC88A,
GOLGA7, ABHD14B, RACGAP1, NDUFC2-KCTD14, RIMKLA, DDC, LDHD, GSTM4, SCRN3, SAMD13, APIP, UGT2B15, FGGY, RERG, MRPL30, DST, TMEM170B, KCNE3, GSTM5, SLC27A5, ITM2A, DHCR24, ATRN, EPHX2, GATM,
EML4, RPL36A, CYCS, CA11, UGT2B28, ETFDH, GPD1L, ODAM, IMMT, TSC22D3, SAMD12, CSTA, UQCRC1, OSGEPL1, CDC40, GLUD1, TMEM97, GPAM, GALM, POLR2M, PARN, RSRC1, PPM1L, ZNF148, ALDH6A1,
PPP1R3C, NDUFB7, PON3, ADRA2C, HOXB13, RBBP9, BPNT1, RPL13, SVIP, GSTK1, NDUFA5, ASRGL1, UGT2B17, STAU2, ALG1L2, ACADSB, GCSH, GNG11, OXCT1, YPEL2, SPTLC3, SPG21, FAM162A, PXMP4, AKR7A2,
HPGD, RPL7, UGT2B11, CRYM, GSTM1, FGF7, ZDHHC20, UGT2B7, SMAP1, ALG1, CLIP2, FAM3D, ERBB3, MBNL3, RPL15, TSPAN12, AKR7A3, CCDC47, APOC1, AIF1L, MTCH2, EI24, RPL31, PARS2, TMEM106C,
ZNF664, ASB9, AHNAK, SIAE, CISD2, LSM11, FBXO3, VAV3, NPNT, SSR1, CDCA7L, ACSS2, FNBP1L, RPL14, EXOSC6, HOOK1, GCAT, EIF4B, FMC1-LUC7L2, ZBTB41, GLUD2, MYZAP, ERLIN2, PREPL, CTBP1,
ALDH7A1, MRPL49, UBE2W, DDB1, NDRG2, UBA52, CD302, FCHO2, TBC1D8, HEXA, CARHSP1, POC1B-GALNT4, GCOM1, CYP2C18, SHISA2, SIVA1, UGT2B4, SLC40A1, PROS1, RTN3, CHST9
